Relations of Homo sapiens PCDHGC3 in curated interaction databases, through Pathway Commons

PCDHGC3 interacts with AHNAK (IntAct/BioGRID) [PMID 28514442]; APP (BioGRID) [PMID 21832049]; ATXN1 (IntAct) [PMID 32814053]; BAG6 (IntAct) [PMID 32814053]; CD109 (IntAct/BioGRID) [PMID 28514442]; CDCA3 (IntAct/BioGRID) [PMID 28514442, 33961781]; CDH1 (IntAct/BioGRID) [PMID 28514442, 33961781]; CDH16 (BioGRID) [PMID 33961781]; CDH17 (BioGRID) [PMID 33961781]; CEACAM21 (IntAct/BioGRID) [PMID 26186194, 28514442, 33961781]; CHRNA9 (IntAct/BioGRID) [PMID 28514442]; CLEC4A (BioGRID) [PMID 33961781]; CNTN1 (IntAct/BioGRID) [PMID 28514442, 33961781]; DCTN1 (IntAct) [PMID 32814053]; EEPD1 (IntAct/BioGRID) [PMID 28514442, 33961781]; ERICH5 (IntAct/BioGRID) [PMID 28514442]; FGFR3 (IntAct) [PMID 32814053]; FLRT1 (IntAct/BioGRID) [PMID 28514442, 33961781]; FYN (IntAct/BioGRID) [PMID 28514442, 33961781]; GAP43 (IntAct/BioGRID) [PMID 28514442, 33961781]; GAPDHS (BioGRID) [PMID 33961781]; GARS1 (IntAct) [PMID 32814053]; GLE1 (IntAct) [PMID 32814053]; GNAQ (IntAct/BioGRID) [PMID 28514442]; GNAZ (IntAct/BioGRID) [PMID 28514442, 33961781].
PCDHGC3 interacts with GRTP1 (IntAct/BioGRID) [PMID 28514442, 33961781]; HGD (IntAct/BioGRID) [PMID 21988832]; HRAS (IntAct/BioGRID) [PMID 28514442, 32814053]; KLF11 (IntAct) [PMID 32814053]; LSAMP (IntAct) [PMID 32814053]; MFSD3 (IntAct/BioGRID) [PMID 21988832]; NR4A1 (IntAct) [PMID 20195357]; NRN1 (IntAct/BioGRID) [PMID 28514442, 33961781]; NTRK1 (BioGRID) [PMID 25921289]; NUP58 (IntAct) [PMID 32814053]; PACSIN3 (BioGRID) [PMID 33961781]; PAG1 (IntAct/BioGRID) [PMID 28514442, 33961781]; PCDH12 (IntAct/BioGRID) [PMID 28514442, 33961781]; PCDHA4 (IntAct/BioGRID) [PMID 28514442, 33961781]; PCDHB6 (BioGRID) [PMID 33961781]; PCDHGA4 (BioGRID) [PMID 33961781]; PCDHGA6 (BioGRID) [PMID 33961781]; PCDHGB1 (IntAct/BioGRID) [PMID 28514442, 33961781]; PCDHGB2 (BioGRID) [PMID 33961781]; PCDHGB3 (IntAct/BioGRID) [PMID 28514442, 33961781]; PHB2 (IntAct) [PMID 32814053]; PROCR (IntAct/BioGRID) [PMID 28514442]; PTPRG (IntAct/BioGRID) [PMID 28514442, 33961781]; RRM2 (IntAct/BioGRID) [PMID 26186194, 28514442, 33961781]; RXFP1 (BioGRID) [PMID 33961781].
PCDHGC3 interacts with RYK (BioGRID) [PMID 33961781]; SIRT6 (IntAct/BioGRID) [PMID 28514442]; SPRED1 (IntAct) [PMID 32814053]; SPSB4 (BioGRID) [PMID 33961781]; SPTBN4 (IntAct/BioGRID) [PMID 28514442, 33961781]; SRC (IntAct/BioGRID) [PMID 28514442, 33961781]; TMEM30B (IntAct/BioGRID) [PMID 28514442, 33961781]; TMPRSS4 (BioGRID) [PMID 34709727]; TRIM54 (IntAct/BioGRID) [PMID 31391242]; TRIM67 (BioGRID) [PMID 36215168]; UBTD2 (IntAct/BioGRID) [PMID 28514442]; UCHL1 (IntAct) [PMID 32814053]; XAGE1A (IntAct/BioGRID) [PMID 28514442]; XAGE1B (IntAct/BioGRID) [PMID 28514442]; YES1 (IntAct/BioGRID) [PMID 28514442].